GOBP_POSITIVE_REGULATION_OF_POST_TRANSLATIONAL_PROTEIN_MODIFICATION
Homo sapiens, MSigDB 2026.2.Hs, GO biological process

positive regulation of post-translational protein modification

Exact source: GO:1901875

Members (119):
ARRDC3, TANK, RASSF1, CENPX, RBX1, MAGEA2, GSK3A, PSMD10, RPS2, MALT1, UBA2, KLHL40, UBE2S, COMMD1, DCUN1D3, DCUN1D5, NSMCE3, HSPA5, RASD2, PIAS3, CAV1, FBXO33, BIRC2, HDAC4, UBE2V2,
UBQLN1, STUB1, PINK1, PRKN, ANGPT1, KDM1A, FBXW7, MTA1, CDC14B, FANCM, FZR1, NDFIP1, HAMP, UBE3A, CDC20, UBE2V1, PHF23, CRY1, RWDD3, CDK5RAP3, DDX3X, DNAJB2, INAVA, CUL3, HSPBP1,
DCUN1D1, PIAS1, PRICKLE1, BIRC8, PIAS4, GABARAP, LRRK2, VCP, PAXIP1, DERL1, MARCHF7, DCUN1D4, XIAP, LAPTM5, ARNT, SAE1, DCUN1D2, BMI1, TRAF6, FAM107A, GSK3B, FBXO4, SPSB4, TOLLIP, PDCD6,
KCTD10, FANCI, GNL3, NDFIP2, NOD2, SENP2, MUL1, SPRTN, RIPK2, EGR1, PEF1, DNAJA3, CDKN2A, PTTG1IP, MYCBP2, UBE2L3, TRIB3, TNIP1, UBB, ZC3H12A, AMER1, UBE2N, FAM170A, PTPN22, MAPK9,
NOP53, UBE2D1, HDAC3, IP6K2, BIRC3, MAGEA2B, SEPTIN4, BIRC7, MAGEC2, WFS1, ARRDC4, AXIN1, UBE2C, CENPS, HUWE1, SPHK1, TBC1D7, BCL10, TSPYL5
